# NR4A2 (nuclear receptor subfamily 4 group A member 2)

Organism: Homo sapiens
Source: ChEA3 tissue library, fibroblast
Content: genes co-expressed with the factor in samples of this tissue

Co-expressed genes (300):
CXCL2, NR4A1, RP11-261C10.8, RP11-382B18.5, IL24, RP11-463M16.5, NAMPT, JUNB, PTGS2, CXCL5, HMGA1P2, LIF, HSD3BP3, IER3, ZFP36, FOSB, CCL20, RP1-229K20.5, PDK4, C2CD4B, BMP2, HLA-DRA, CH507-42P11.8, JUND, CXCL3,
RP4-603I14.3, MMP10, TRIB1, CTC-571O20.1, PCSK5, NFKBIA, PNRC1, FOS, HES1, IGLV3-21, PMEL, CH17-60O17.5, TREM1, TYR, IGLV2-5, HLA-DRB3, GEM, MITF, IGLL5, RASD1, HLA-DRB1, MIA, ATF3, MOB3B, NR4A3,
MLANA, CSRNP1, BHLHE40, CEBPB, C11orf96, DNAJA4, CD74, ZC3H12C, EQTN, DAZ1, TUBB8P2, EGR1, SELE, EGR3, IL6, ACSL4, ADCY8, GABRA2, NFKBIZ, RP11-275A14.1, IGHV4-39, HSPA1A, OFD1P11Y, USP17L20, IGLV1-47,
GIMAP7, OS9, EFNA1, SOX18, BCL2A1, SOX5, HES5, CXCL8, CDH19, COL24A1, MMRN1, TSPAN31, IFT74, RP11-498E11.2, CITED1, ELOCP17, KLF9, ARC, SH3TC1, GAREM1, SMOX, FDCSP, USP17L16P, USP17L21, C9orf72,
USP17L17, IL18R1, C2CD4A, CCL21, HSD3B1, CCL3, PIM3, ETS2, CSF2, SOCS3, LINGO2, PPP1R15A, TNFAIP3, ROPN1B, ASXL3, USP17L19, GARIN3P1, LEF1, IGLC3, IGKV3-15, HSPA6, UBD, IGKV1-33, SELP, IGHG1,
RP11-726G1.1, IGHG4, CRTAC1, RP11-55C6.1, IGKV1-39, CDRT15P5, CCL23, IGHV1-69-2, TMOD1, IGHV3-73, NRG1, GK, GLIS3, IGHJ4, IGLV6-57, AGO2, TFPI2, XKRYP3, SPARCL1, ANKRD10, BTG1, HLA-V, NFIL3, IGKV1-5, DUSP1,
PER1, PLVAP, OFD1P5Y, ABHD17C, REPS2, DEFB127, RP11-294C11.2, OR10J4, AC002366.3, KCNC1, TGIF1, IGKJ4, RIPK4, IGKC, KRTAP13-2, JUN, MTUS1, ST6GALNAC2, CLMN, CCL14, CH17-212P11.4, PLAA, IGKV2-28, DEFB116, USP17L14P,
IGLJ3, GABRR2, IGKV4-1, KLF10, IGLJ2, CYP27A1, A2M, ERN1, ZFHX3, NFATC2, IGHG2, IGKV3D-15, IGHV1-58, SAT1, IGKV1D-39, PTPRE, IGHG3, SOX10, HAS1, IGHV3-23, IGLV3-9, GUCY1A1, AC233755.2, IGHGP, IGKV3-20,
CEBPD, IGKV3-11, IGLV1-40, IGLC2, CSF3, YBX3P1, IGHV1-2, TSFM, IGHV1-18, IGHV2-5, IGHV3-49, IGHV3-7, IGHV3-11, IGHV1OR15-2, IGKJ2, IGLV2-14, IGKV2D-28, IGHV3-53, IGKV1-9, IGKJ1, IGHV1-24, IGHV1-69, IGKV1-27, MAP3K8, S100B,
AC141272.1, STUM, ITPRIP, IGHV3-20, SEMA6D, PLIN2, IGHA1, OR4A12P, LCP2, MCTP2, IER2, RPL38P1, RP11-432M8.5, PFKFB3, TNFSF10, TFF3, IGHV3-48, IGHJ5, B2M, OFD1P13Y, ACKR1, AP000648.6, KIF18BP1, CYP27B1, IGHV5-51,
AGAP2, ENPEP, IGHV4-59, CD5L, PALM2AKAP2, TNFRSF6B, IGHV3-43, USP17L9P, EEF1AKMT3, MTCO3P20, CHMP1B, APOD, GPR137B, CAAP1, HLA-F, GBP4, TDO2, CXCL1, XIRP1, FMO1, ZNF697, TEX101, SIK1, RIPOR3, PDE4D,
SPOCK3, IRAK2, WHRN, BHLHE41, TGFB3, SIRPD, MXD1, ABCA1, KDM7A, RP11-48L13.1, ADAM6, MTCO3P17, IRF1, SLAMF8, PARP14, CX3CL1, IGHV4-34, AHR, ME2P1, CREB5, RPL23AP3, NAMPTP1, TYMP, OR4D5, ZYG11AP1
